# distal arthrogryposis type 1C

Organism: Rattus norvegicus
Source: Rat Genome Database disease ontology annotations
Evidence codes: ISO sequence orthology

A distal arthrogryposis type 1 characterized by congenital contractures, scoliosis, and short stature that has material basis in heterozygous or homozygous mutation in the MYLPF gene on chromosome 16p11.2.

Genes annotated directly (1):
- Myl11 (myosin light chain 11): ISO from OMIM; ISO from ClinVar PMID:25741868

Identifier: DOID:0112190
Synonyms: DA1C
Parent terms: is a autosomal genetic disease; is a distal arthrogryposis type 1
